GO term: regulation of lysosomal membrane permeability
Species: Homo sapiens
Database: Gene Ontology annotations
Description: Any process that modulates the frequency, rate or extent of the passage or uptake of molecules by the lysosomal membrane.
Identifier: GO:0097213
Synonyms: regulation of lysosome membrane permeability
Parent terms: is a regulation of membrane permeability
Child terms with annotated genes: positive regulation of lysosomal membrane permeability (1)
Aspect: biological process
Evidence codes: IBA biological aspect of ancestor; IMP mutant phenotype

Genes annotated directly (3):
- LAPTM4A (lysosomal protein transmembrane 4 alpha): involved in, IBA
- LAPTM4B (lysosomal protein transmembrane 4 beta): involved in, IMP PMID:26280656; IBA
- LAPTM5 (lysosomal protein transmembrane 5): involved in, IBA
